extracellularly glutamate-gated ion channel activity
Mus musculus, Gene Ontology annotations

Enables the transmembrane transfer of an ion by a channel that opens when glutamate is bound by the channel complex or one of its constituent parts on the extracellular side of the plasma membrane.

Identifier: GO:0005234
Synonyms: extracellular-glutamate-gated ion channel activity
Parent terms: is a excitatory extracellular ligand-gated monoatomic ion channel activity
Child terms with annotated genes: extracellularly glutamate-gated chloride channel activity (2)
Aspect: molecular function
Evidence codes: IDA direct assay; IEA electronic annotation; ISO sequence orthology; ISS sequence or structural similarity

Genes annotated directly (5):
- Gria2 (glutamate receptor, ionotropic, AMPA2 (alpha 2)): enables, IDA PMID:14687553
- Grik2 (glutamate receptor, ionotropic, kainate 2 (beta 2)): enables, ISS; IEA; ISO
- Grik1 (glutamate receptor, ionotropic, kainate 1): enables, ISO
- Grin2b (glutamate receptor, ionotropic, NMDA2B (epsilon 2)): enables, ISO
- Grin2a (glutamate receptor, ionotropic, NMDA2A (epsilon 1)): contributes to, ISO

Complexes and other annotated entities (1):
- NMDA receptor complex, GluN1-GluN2A-GluN2B: enables, ISS

Further genes annotated to more specific terms (2):
- Slc17a7 (solute carrier family 17 (sodium-dependent inorganic phosphate cotransporter), member 7)
- Slc1a7 (solute carrier family 1 (glutamate transporter), member 7)
